kinase activator activity
Homo sapiens, Harmonizome dataset GO Molecular Function Annotations 2015

Increases the activity of a kinase, an enzyme which catalyzes of the transfer of a phosphate group, usually from ATP, to a substrate molecule. (Gene Ontology, GO_0019209)

Link: http://amigo.geneontology.org/amigo/term/GO:0019209
Set type: molecular function

Genes (53):
- ABI1 (abl interactor 1)
- AFAP1L2 (actin filament associated protein 1 like 2)
- ALS2 (alsin Rho guanine nucleotide exchange factor ALS2)
- ANGPT4 (angiopoietin 4)
- BCL10 (BCL10 immune signaling adaptor)
- CAB39 (calcium binding protein 39)
- CCL5 (C-C motif chemokine ligand 5)
- CCNQ (cyclin Q)
- CD24 (CD24 molecule)
- CDK5R1 (cyclin dependent kinase 5 regulatory subunit 1)
- CDK5R2 (cyclin dependent kinase 5 regulatory subunit 2)
- CDKN1A (cyclin dependent kinase inhibitor 1A)
- DAXX (death domain associated protein)
- DBF4B (DBF4B-CDC7 kinase regulatory subunit)
- DUSP19 (dual specificity phosphatase 19)
- EGF (epidermal growth factor)
- EPO (erythropoietin)
- ERBB3 (erb-b2 receptor tyrosine kinase 3)
- ERCC6 (ERCC excision repair 6, chromatin remodeling factor)
- FGF13 (fibroblast growth factor 13)
- GAS6 (growth arrest specific 6)
- GHRL (ghrelin and obestatin prepropeptide)
- GPRC5B (G protein-coupled receptor class C group 5 member B)
- GREM1 (gremlin 1, DAN family BMP antagonist)
- IGF2 (insulin like growth factor 2)
- IL2 (interleukin 2)
- IQGAP1 (IQ motif containing GTPase activating protein 1)
- ITSN1 (intersectin 1)
- LTF (lactotransferrin)
- MADD (MAP kinase activating death domain)
- MALT1 (MALT1 paracaspase)
- MAP2K1 (mitogen-activated protein kinase kinase 1)
- MAP2K2 (mitogen-activated protein kinase kinase 2)
- MARK2 (microtubule affinity regulating kinase 2)
- MOB1B (MOB kinase activator 1B)
- MT3 (metallothionein 3)
- NCKAP1L (NCK associated protein 1 like)
- NKX3-1 (NK3 homeobox 1)
- NRG1 (neuregulin 1)
- NRG3 (neuregulin 3)
- PAK2 (p21 (RAC1) activated kinase 2)
- PARP16 (poly(ADP-ribose) polymerase family member 16)
- PIK3CA (phosphatidylinositol-4,5-bisphosphate 3-kinase catalytic subunit alpha)
- PRKAG2 (protein kinase AMP-activated non-catalytic subunit gamma 2)
- RGCC (regulator of cell cycle)
- SPRY2 (sprouty RTK signaling antagonist 2)
- STK11 (serine/threonine kinase 11)
- STK3 (serine/threonine kinase 3)
- STK4 (serine/threonine kinase 4)
- STRADA (STE20 related adaptor alpha)
- TAB1 (TGF-beta activated kinase 1 (MAP3K7) binding protein 1)
- TOM1L1 (target of myb1 like 1 membrane trafficking protein)
- WNT11 (Wnt family member 11)
